CCRL2
Homo sapiens, miEAA, miRTarBase mature

microRNAs (16):
hsa-miR-1306-5p hsa-miR-204-5p hsa-miR-211-5p hsa-miR-4287 hsa-miR-4469 hsa-miR-4659a-3p hsa-miR-4659b-3p hsa-miR-4685-3p hsa-miR-627-3p hsa-miR-6800-3p hsa-miR-6832-3p hsa-miR-6854-5p hsa-miR-6867-3p hsa-miR-6875-3p hsa-miR-7113-3p hsa-miR-7152-5p
